lordokyphosis
Mus musculus, Mouse Genome Informatics, Mammalian Phenotype annotations of single-gene genotypes

a combination of kyphosis and lordosis

Identifier: MP:0031253
Synonyms: kypholordosis
Parent terms: is a kyphosis; is a lordosis

Genes whose perturbation gives this phenotype (18):
- Arhgap1 (Rho GTPase activating protein 1): Arhgap1<tm1Yizh>/Arhgap1<tm1Yizh> PMID:17227869
- Bub1b (BUB1B, mitotic checkpoint serine/threonine kinase): Bub1b<tm1Jvd>/Bub1b<tm1Jvd> PMID:15208629; Bub1b<tm2.1Jvd>/Bub1b<+> PMID:23300461
- Chd2 (chromodomain helicase DNA binding protein 2): Chd2<Gt(RRBO46)Byg>/Chd2<+> PMID:18386809
- Cisd2 (CDGSH iron sulfur domain 2): Cisd2<tm1Tfts>/Cisd2<tm1Tfts> PMID:19451219
- Clec3b (C-type lectin domain family 3, member b): Clec3b<tm1Umw>/Clec3b<tm1Umw> PMID:11604516
- Col5a2 (collagen, type V, alpha 2): Col5a2<tm1Rmz>/Col5a2<tm1Rmz> PMID:7704020
- Dnaaf5 (dynein, axonemal assembly factor 5): Dnaaf5<em1Slb>/Dnaaf5<em1Slb> PMID:37104040
- Fstl1 (follistatin-like 1): Fstl1<tm1.2Mvdh>/Fstl1<tm1.2Mvdh> PMID:21826198
- Hat1 (histone aminotransferase 1): Hat1<tm1.1Mrpa>/Hat1<+> PMID:31290578
- Hip1 (huntingtin interacting protein 1): Hip1<tm3Tsr>/Hip1<tm3Tsr> PMID:14998932; Hip1<tm5.1(HIP1)Tsr>/Hip1<tm5.1(HIP1)Tsr> PMID:30224518
- Lmna (lamin A): Lmna<tm1.1Otin>/Lmna<tm1.1Otin> PMID:22030750
- Lncpint (long non-protein coding RNA, Trp53 induced transcript): Lncpint<tm1Vlcg>/Lncpint<tm1Vlcg> PMID:25909911; Lncpint<tm1Vlcg>/Lncpint<+> PMID:25909911
- Mecom (MDS1 and EVI1 complex locus): Mecom<tm1Aspe>/Mecom<tm1Aspe> PMID:24316420
- Rbm38 (RNA binding motif protein 38): Rbm38<tm1.1Xch>/Rbm38<tm1.1Xch> PMID:25512531
- Sirt6 (sirtuin 6): Sirt6<tm1Fwa>/Sirt6<tm1Fwa> PMID:16439206; Sirt6<tm2.1Cxd>/Sirt6<tm2.1Cxd> PMID:20847051; Sirt6<tm2.2Cxd>/Sirt6<tm2.2Cxd> PMID:20847051
- Sqstm1 (sequestosome 1): Sqstm1<tm1Hwl>/Sqstm1<tm1Hwl> PMID:22222206
- Trp53 (transformation related protein 53): Trp53<tm1Ldo>/Trp53<+> PMID:11780111
- Tusc2 (tumor suppressor 2, mitochondrial calcium regulator): Tusc2<tm1Avi>/Tusc2<tm1Avi> PMID:28351997
